Organism: Homo sapiens
Source: ChEA3 tissue library, retina
Content: genes co-expressed with the factor in samples of this tissue

Co-expressed genes (300):
PRAMEF2, OR7E103P, VN1R53P, TRGVA, ATP5F1EP1, TSPY11P, RP11-357E16.1, P4HA3, OR4A19P, VMO1, ACAN, AC004062.2, AC005357.1, UBL4B, TBL1YP1, GOT2P1, PI16, COL14A1, PTGDR, PPP1R12BP2, ESM1, RP11-11A9.1, RP11-432M8.11, TRAV41, HAPLN1,
RP11-13A1.2, MEDAG, RP11-456A14.1, MGP, TIMP1, LGALS9, RP11-440I14.4, CNOT4P1, OFD1P2Y, ARHGAP42P3, OCSTAMP, PRDX4P1, RP11-407N17.2, TNFSF11, OLFML3, RP3-393E18.3, SSU72L2, FAM90A27P, IGKV1D-43, RP11-452D12.1, RHAG, RP11-432M8.9, RP4-592A1.4, RARRES2P11, CTB-25J19.1,
FXYD6P3, AC112198.1, OR51C1, TRIM48, PEAR1, SLC17A9, FIBIN, AC012078.2, LRRC32, RP11-432M8.12, DAZL, RP11-432M8.17, OR56A1, RP11-748L13.7, ACTRT1, KLF18, OR2J4P, ACSL5, P2RY10, MTATP6P25, RP11-432M8.13, CTD-2033D24.2, CHIAP3, OR8R1P, OR8G1,
AC012354.8, RP11-934B9.3, IGHV1-24, RP11-638L3.4, OR4K1, AC062016.2, KB-1582A10.2, OR10J7P, IGHVII-31-1, LA16C-60G3.8, TRIM51, OPALIN, CMA1, BECN1P2, RP11-1058G23.1, RP11-615J4.4, NMUR2, SLC4A1APP2, PRAMEF11, SERPINA4, RP11-432M8.15, OR8B6P, CT55, TNXB, OR8L1P,
RP11-170L3.6, RP1-152L7.9, ABCB1, OR7A1P, RP11-118B18.3, IGLV4-3, AC114755.7, OR5M11, SAGE3P, AC010154.2, RP11-335L23.2, IGKV2-10, LL22NC03-23C6.12, TRAV23DV6, OR4K17, RP11-693N9.1, OR4D2, AC005477.1, TPD52L3, FAM197Y6, FAM177B, RP11-56P9.11, RP11-408E5.4, GTF3AP6, OFD1P11Y,
ZNF736P5Y, CMAHP, RBMY2EP, OR4D1, OR2W1, AC007322.1, SNRPGP7, RP11-707M1.9, OR1L3, RP11-44F14.4, OR11K2P, OR5B2, RP11-72M10.7, AC104076.2, BUD31P1, TSPY4, CYP2AC1P, RP11-476J6.1, DAZ4, OR8A1, RP11-25D10.1, KRT127P, KIR2DP1, CTB-88F18.4, LCE6A,
RP11-508N22.11, RP11-683L23.6, RP11-35N6.6, TRAV26-2, DIRC1, OR14J1, HNRNPA1P74, OR5D17P, RP11-158I3.1, MTHFD2P2, PRSS59P, OR52M2P, RP11-61D1.2, GS1-54N10.1, OR51F2, RP11-962G15.2, CTC-447K7.1, OR4A40P, NBPF13P, OR11H1, OR52B4, FDPSP6, PTCD2P1, OR56A3, CH17-60O17.6,
OR5B17, OR8D1, IGKV3OR2-5, ARF1P1, XXBAC-BPG13B8.11, RP11-793L10.1, RP11-510P12.1, OR51F4P, OR6C3, RP11-323C15.1, AC006326.3, OR7E109P, VN1R31P, RP1-59B16.1, GAPDHP50, OR8K3, ELL2P2, OR9G4, MTND1P24, OR8U8, OR4R1P, RP11-185H22.1, OR7G1, OR4A4P, HSD3BP2,
TRAV22, RP11-669M2.2, AC018880.2, OR52J2P, OR5M10, MTND1P29, RP11-618I10.4, IGKV2D-14, PDX1, BPIFB6, ACTR3BP2, ACTR3BP5, MTCO1P47, RP11-698E18.1, MESTP4, OR5BJ1P, OR4A42P, HSPA8P17, RP11-790I12.3, OR2AI1P, MED6P1, RP11-157L3.3, RPL18AP17, OR10Z1, CLUHP1,
OR7E4P, HBBP1, OR2Y1, OR2G3, KIR2DS1, OR11H3P, GAPDHP34, OR4K14, RP6-29D12.2, RP11-701B6.1, IGHVII-22-1, RP11-507A3.1, OR2AM1P, RP11-111A24.1, TMEM247, OR52R1, SNX19P1, OR10G5P, OR52A4P, IGHV7-40, OR7G2, RP11-134C1.1, AC005255.5, RP11-362I1.2, AC063976.1,
HMGB1P30, SERPINA7P1, FMOD, RPL23P11, RBMY3AP, RP11-75N20.2, OR52U1P, AHCYP3, RP11-463J7.3, MRPS33P4, DEFA7P, KIR2DS3, KIR3DS1, IGHVII-65-1, RP11-344L13.1, RP11-829H16.1, RP13-643D4.1, OR5BL1P, TRBV5-1, CDY15P, RP11-812E19.12, RP11-90K18.1, CCER1, OR7E86P, OR6K4P,
NIP7P1, USP9YP9, RP11-716D19.1, AC125634.1, CALR3, ELOCP11, ELOCP16, CDY1B, AC132479.4, TP53TG3E, RPL23AP85, RP11-360K13.2, RP11-313E19.1, OR2M5, TRAV11, UBQLN1P1, RP11-274E7.1, CLUHP2, RP11-468N14.3, RP11-627K11.5, IGHV3OR16-7, RP11-404F10.6, CYP4F34P, RP11-113D19.9, AC016991.1

Transcription factor: LEUTX (leucine twenty homeobox)
